# GO0043087 regulation of gtpase activity

Organism: Homo sapiens
Source: miEAA, miRWalk GO mature

microRNAs (13):
- hsa-miR-10b-5p
- hsa-miR-1914-5p
- hsa-let-7b-5p
- hsa-miR-10a-5p
- hsa-miR-21-5p
- hsa-miR-196b-5p
- hsa-miR-940
- hsa-miR-26b-5p
- hsa-miR-1236-3p
- hsa-miR-128-3p
- hsa-miR-34a-5p
- hsa-miR-125a-5p
- hsa-miR-615-3p
